WT1 (WT1 transcription factor)
Homo sapiens, ChEA3 tissue library, heart

Content: genes co-expressed with the factor in samples of this tissue

Co-expressed genes (300):
NPHS1, OLFM3, CASR, BMP3, CCDC198, NDST3, SEMA3D, REC8, FREM1, NKAIN3, CLDN8, ELF5, PKHD1, SPAG17, FAT2, SLC12A1, CDH7, HOXB9, NYNRIN, HNF4G, BICDL1, PAX2, SLC17A1, LRRIQ1, BTNL2,
DACH2, HOXD10, PCDH15, SLC5A8, ROBO2, MYRF, PTPRO, RSPO1, KCNJ16, HOXD9, EFNB2, HOXD4, LRATD1, ATP7B, REN, DCHS2, CPXM1, UNC5C, ATP6V0A4, NOTCH2, TFCP2L1, HNRNPH1, TRANK1, SIM1, CNTN6,
FUT9, KCNJ1, NRG3, DACH1, PRR5, SSTR3, TMEM72, CHRNA7, SLC34A1, C1orf116, MEST, CAPN6, LRP2, ARMC3, RPL35AP31, TSBP1, FBXL21P, OCA2, FRAS1, NHERF4, GPC3, AXDND1, PRR15L, VAV3, FMO1,
SLC7A7, CUBN, CHD3, BNC1, CLDN16, SCTR, FREM2, RXFP2, LHX2, CFAP43, COLEC11, KCNJ15, IGF2, ATP8A2, CLDN15, PIK3C2G, HOOK1, DPEP1, SMPD3, SOSTDC1, COBLL1, C1QTNF6, GRIK1, ASXL1, HAO2,
TMEM37, DPP6, DDX17, SERPINE3, USH1C, RP11-407N17.3, RP11-195E2.1, CTNNB1, ZNF84, LY6H, PARD6G, SLC34A2, FAT1, CDH16, GPC5, LRFN5, DNAH7, SLC13A1, CYP2W1, HOXB3, SLC44A4, GALNT9, DCAF7, NELL1, TIA1,
RHOU, KIF12, ADGRA2, SOWAHB, ITGA8, KIAA1210, NPNT, ACIN1, RBM23, ANGPTL6, EPS8L1, PRLR, HOXD3, RP11-577N1.2, SCIN, RPL21P109, CCDC14, MDFI, CLEC18B, USP17L2, NOL4L, AGXT2, HMGA2, LAMA5, PSD,
POU3F3, SPTBN2, SETDB1, ZNF618, NR1H4, ZNF300, ADGRG2, TBX18, ITM2C, SH3YL1, PLAGL1, FAM171A2, A1CF, SFRP2, CTDSP2, TMEM235, FARP1, PLAC1, SRSF6, NMBR, HGD, LRRC19, GRM7, UGT8, MAGI2,
KB-1269D1.8, TMPO, PCDH18, COL3A1, B4GALNT4, ANXA8, ADAMTS16, TDO2, OLFML3, SFPQ, CLSTN3, GPR173, PAX8, APOA4, HOXB6, PTPRQ, ZNF311, SLC5A12, MAF, ATRNL1, CUL7, DNM1, MSL1, SYT4, TTYH3,
SFRP5, EPS8L3, TCF12, FLRT2, PDZRN4, DNAH6, PAK4, EZR, CACNA1G, CREB3L3, NBPF10, WASH5P, COL9A3, CNTN4, GSTA1, HNRNPR, DHX9, ZNF663P, CES5AP1, LDB1, ADAMTS20, LRRC4C, EVL, TMEM151A, TSPYL3,
PLCG1, ARSI, SNCAIP, RP5-862P8.2, FOXP4, FMN1, SOX12, ASIC2, ZC3HAV1L, NEXMIF, KIRREL1, CLEC18A, FGB, CTPS2, TLL1, COL26A1, FRZB, RBP2, ZNF496, LRRN2, FAM110C, OPCML, SPEF2, SPIN1, WNT2B,
METTL24, RP13-644M16.5, CLRN3, HOXC4, PCDHB18P, PCDHGB4, TINAG, HUNK, TP53BP1, HEPH, DCC, PI4KA, EFNB3, POU4F1, PDX1, NISCH, ENPP7, TSHZ2, MECOM, CIC, UNK, STRA6, PBX2, CNTN5, DNMT3A,
MATR3, LAMC3, POU3F4, NSD3, NF1P8, PODXL, AFDN, ZBTB5, TSGA10, UPK3B, LHFPL3, CCDC3, PIK3R2, RAI1, FAM171A1, MST1L, ZNF334, WDR6, SMO, LRFN1, PITX2, BMF, FGG, SF3B1, BNIP5
